MGAT5B (Homo sapiens): relations recorded in curated interaction databases

MGAT5B interacts with ABHD11 (BioGRID) [PMID 32296183]; ABHD18 (IntAct/BioGRID) [PMID 28514442, 33961781]; ADAMTSL4 (BioGRID) [PMID 32296183]; ADRA2C (BioGRID) [PMID 32296183]; ANAPC11 (BioGRID) [PMID 32296183]; ANTKMT (BioGRID) [PMID 32296183]; ATG9A (BioGRID) [PMID 32296183]; ATP23 (BioGRID) [PMID 32296183]; BMF (BioGRID) [PMID 32296183]; C10orf55 (BioGRID) [PMID 32296183]; C17orf50 (BioGRID) [PMID 32296183]; C22orf39 (BioGRID) [PMID 32296183]; CAMK2B (BioGRID) [PMID 25416956]; CD46 (BioGRID) [PMID 32296183]; CFAP68 (BioGRID) [PMID 32296183]; CFTR (IntAct) [PMID 35156780]; CIMIP2B (BioGRID) [PMID 32296183]; CREB5 (BioGRID) [PMID 25416956, 32296183]; CSN3 (BioGRID) [PMID 32296183]; CTAG1A (BioGRID) [PMID 32296183]; CTAG1B (BioGRID) [PMID 32296183]; CXCL5 (BioGRID) [PMID 32296183]; CYSRT1 (BioGRID) [PMID 32296183]; DMRT3 (BioGRID) [PMID 25416956, 32296183]; EIF4E2 (BioGRID) [PMID 32296183].
MGAT5B interacts with EIF4ENIF1 (BioGRID) [PMID 25416956]; FAM83A (BioGRID) [PMID 25416956, 32296183]; FNDC11 (BioGRID) [PMID 25416956]; FOXH1 (BioGRID) [PMID 32296183]; GATA1 (BioGRID) [PMID 32296183]; GLYCTK (BioGRID) [PMID 32296183]; GNE (BioGRID) [PMID 32296183]; HOXA1 (BioGRID) [PMID 25416956, 32296183]; HOXC8 (BioGRID) [PMID 32296183]; HR (BioGRID) [PMID 32296183]; HSD3B7 (BioGRID) [PMID 32296183]; HUNK (IntAct) [PMID 35914814]; IGLL5 (BioGRID) [PMID 32296183]; IQCE (BioGRID) [PMID 32296183]; IVD (BioGRID) [PMID 32296183]; KCTD17 (BioGRID) [PMID 32296183]; KIF20A (BioGRID) [PMID 31586073]; KLHL38 (BioGRID) [PMID 25416956]; KPRP (BioGRID) [PMID 32296183]; KRT86 (BioGRID) [PMID 32296183]; KRTAP1-1 (BioGRID) [PMID 32296183]; KRTAP12-1 (BioGRID) [PMID 32296183]; KRTAP12-2 (BioGRID) [PMID 25416956]; KRTAP12-4 (BioGRID) [PMID 32296183]; KRTAP13-2 (BioGRID) [PMID 32296183].
MGAT5B interacts with KRTAP13-3 (BioGRID) [PMID 32296183]; KRTAP15-1 (BioGRID) [PMID 32296183]; KRTAP19-1 (BioGRID) [PMID 32296183]; KRTAP19-2 (BioGRID) [PMID 32296183]; KRTAP19-5 (BioGRID) [PMID 25416956]; KRTAP19-6 (BioGRID) [PMID 32296183]; KRTAP19-7 (BioGRID) [PMID 32296183]; KRTAP22-1 (BioGRID) [PMID 32296183]; KRTAP26-1 (IntAct/BioGRID) [PMID 25416956, 31515488, 32296183]; KRTAP3-3 (BioGRID) [PMID 32296183]; KRTAP6-1 (BioGRID) [PMID 32296183]; KRTAP6-2 (BioGRID) [PMID 32296183]; KRTAP6-3 (BioGRID) [PMID 32296183]; KRTAP9-2 (BioGRID) [PMID 32296183]; LASP1 (BioGRID) [PMID 32296183]; LONRF1 (BioGRID) [PMID 32296183]; MAGED1 (BioGRID) [PMID 32296183]; MCCD1 (BioGRID) [PMID 32296183]; MDFI (BioGRID) [PMID 25416956, 32296183]; MKRN3 (BioGRID) [PMID 32296183]; MSX2 (BioGRID) [PMID 32296183]; NHLRC4 (BioGRID) [PMID 32296183]; NTAN1 (BioGRID) [PMID 33961781]; OIP5 (BioGRID) [PMID 32296183]; OTX1 (BioGRID) [PMID 25416956].
MGAT5B interacts with PITX1 (BioGRID) [PMID 24722188, 32296183]; PLA2G10 (BioGRID) [PMID 32296183]; PLEKHG7 (BioGRID) [PMID 32296183]; PLEKHM3 (BioGRID) [PMID 33961781]; PLSCR1 (BioGRID) [PMID 25416956]; PTGER3 (BioGRID) [PMID 25416956]; PTH1R (BioGRID) [PMID 32296183]; PTPRZ1 (BioGRID) [PMID 18838383]; R3HDM2 (BioGRID) [PMID 32296183]; RBP3 (BioGRID) [PMID 32296183]; RBPMS (IntAct/BioGRID) [PMID 21516116, 25416956]; RHOXF2 (BioGRID) [PMID 32296183]; RSKR (BioGRID) [PMID 32296183]; RTN4R (BioGRID) [PMID 32296183]; SEC22A (BioGRID) [PMID 32296183]; SLC16A5 (BioGRID) [PMID 32296183]; SLC25A48 (BioGRID) [PMID 32296183]; SMARCC1 (BioGRID) [PMID 32296183]; SMUG1 (BioGRID) [PMID 32296183]; SNRPC (BioGRID) [PMID 32296183]; SPAG8 (BioGRID) [PMID 32296183]; SSC4D (BioGRID) [PMID 32296183]; STK16 (BioGRID) [PMID 25416956]; SYNGAP1 (BioGRID) [PMID 32296183]; TBX6 (BioGRID) [PMID 32296183].
MGAT5B interacts with TEKT5 (BioGRID) [PMID 32296183]; TENT5B (BioGRID) [PMID 32296183]; TMEM42 (BioGRID) [PMID 32296183]; TNS2 (BioGRID) [PMID 32296183]; TRIM35 (BioGRID) [PMID 32296183]; TRIM42 (BioGRID) [PMID 32296183]; TRIP13 (BioGRID) [PMID 25416956, 32296183]; TSPAN4 (BioGRID) [PMID 32296183]; TXNDC5 (BioGRID) [PMID 25416956]; TYRO3 (BioGRID) [PMID 32296183]; UBAP2 (BioGRID) [PMID 32296183]; UNKL (BioGRID) [PMID 32296183]; VAC14 (IntAct/BioGRID) [PMID 25416956, 29892012, 32296183]; ZIC1 (BioGRID) [PMID 32296183]; ZNF20 (BioGRID) [PMID 32296183]; ZNF414 (BioGRID) [PMID 32296183]; ZNF581 (BioGRID) [PMID 32296183].